# FAM170A (family with sequence similarity 170 member A)

Organism: Homo sapiens
Source: ChEA3 tissue library, lymphatic
Content: genes co-expressed with the factor in samples of this tissue

Co-expressed genes (300):
SLC6A13, MOGAT1, AKR7A3, TM4SF4, CTD-2108O9.4, ARSL, CYP2C9, CYP2C8, GPT2, RASD1, RP11-400G3.5, TAFA5, HSD17B3, BTBD16, ASGR2, OAT, ATOH7, ABCC2, MUC5B, MYRF, MT1P1, MLXIPL, SLC25A18, MTND4P19, ASGR1,
GRAMD4, GCKR, BDKRB1, S100P, MUC13, PAK3, MTND4P20, CYP2C18, RBP4, SLC67A1, SLC7A2, GATA4, GUCA2B, ERLN, DCDC2, TRIM15, UNC5D, ZMYND15, TECTB, AGT, POR, HSF4, ZDHHC11, GRB14, DDX43P3,
CAMSAP3, ETNPPL, SAA4, CREB3L1, SERPINA4, DOK4, SLC17A9, QTRT1, HPN, ANKRD24, AC007325.4, UGT1A8, RP11-704M14.2, RP13-644M16.3, FGL1, ACSS3, PRKACA, CTB-96E2.2, NOL3, TMEM184A, GYS2, ADSS1, GLTPD2, TFF1, TAAR3P,
DECR2, FOXA3, SLC17A1, MUC5AC, UGT1A4, APOH, CHST8, TM4SF5, A1CF, MT1F, SCX, ANGPTL3, ZNF444P1, SLC22A3, FBXL21P, LYPD1, KAAG1, C2, F5, REEP6, NGEF, USH1C, SERHL2, RP5-966M1.6, SMOC1,
RP11-618I10.2, CPB2, FST, TCN1, SLC66A2, CPS1, PCYT2, SLC17A4, GPRC5C, GAMT, SPDYC, UGT2B27P, TDO2, H2AP, CALML6, ZNF703, MAFK, SMUG1P1, AKR7L, TAT, DUS1L, KPNA7, GCH1, NKX1-2, APOC4-APOC2,
AC005077.14, CALCA, RP11-618I10.1, IDUA, PCK1, RP11-336A10.7, PPARGC1A, MMP15, ASL, ECI1, KLKB1, APOA1, SALL1, UGT2A3, PAIP2B, AC145212.2, MATCAP1, CA9, MPND, CRCP, SDCBP2, STPG3, UBALD1, SLC16A14, FGA,
LAD1, FAM20C, UGT1A10, GNPTG, UCN, MT1G, DACT2, RP11-5A19.5, SLC25A15, AADAC, EPS8L3, AS3MT, RP11-736N17.9, TJP3, RP11-132A1.6, HGD, CYP4F12, SLC33A2, PRODH2, PAH, NRBP2, MST1L, AC007326.12, FTCD, FKBP2,
ITIH4, MYOM1, HNF1A, KNDC1, AZGP1, SLCO1C1, SREBF1, FGB, ASPHD1, ADH1A, RAB17, SLC25A10, SLCO1B3, F10, AKR1C2, PDX1, AZGP1P1, C8G, ATP5F1D, RIDA, SLC26A9, AGR2, C1QL1, GLI4, TFR2,
FOXQ1, RP5-991C6.2, GHRHR, OPN3, ANO8, FNDC4, DGCR6, F7, RAB11B, TMEM161A, ARL14, CFAP144P1, SLC12A7, GDF15, KYAT1, PON3, F11, COMTD1, CA5A, PILRB, FTH1P19, ANXA10, GMDS, UGT1A9, APCS,
DCXR, CHRDL2, KCNU1, ABHD8, CDHR2, RP13-347D8.1, CES2, MTTP, ADHFE1, SLC22A10, APOC1, AC009963.3, MST1, LONP1, PNKD, ABCC11, F2, ARG1, FAM174C, GS1-21A4.2, CDA, SPINK14, SLC17A3, ABCC6, F13B,
RP11-404G16.2, MASP1, BAAT, CACNA1H, SDS, RP3-431P23.2, SHROOM1, UGT2B26P, MUC6, PAEP, MCRIP2, OLFM2, RP11-404P21.9, PROZ, CEBPB, PROC, C6, NRTN, LDHD, SLCO1B1, APOB, APOE, FBXL6, ZACN, PLIN5,
INHA, UGT2B10, NANOGP6, DIP2C-AS1, RP11-959F10.6, ENO3, RP11-290P14.2, RAP2CP1, RP11-740C1.2, PRAMEF7, ADH1C, OPRPN, NOXA1, GOT1, CLUH, VTN, HSD17B2, UGT1A3, TMEM198, UGT1A1, PRAMEF8, C2orf72, FMO3, G6PC1, RP11-545J16.1
